Organism: Homo sapiens
Source: miEAA, GO Annotations indirect mature

microRNAs (287):
hsa-miR-183-5p, hsa-miR-548x-3p, hsa-miR-4768-3p, hsa-miR-6808-5p, hsa-miR-6849-3p, hsa-miR-6512-3p, hsa-miR-5011-5p, hsa-miR-6513-5p, hsa-miR-152-5p, hsa-miR-4524b-3p, hsa-miR-544b, hsa-miR-4796-3p, hsa-miR-5582-5p, hsa-miR-520a-3p, hsa-miR-4747-5p, hsa-miR-3662, hsa-miR-372-3p, hsa-miR-519a-3p, hsa-miR-129-2-3p, hsa-miR-665, hsa-miR-548ae-3p, hsa-miR-3133, hsa-miR-3609, hsa-miR-4772-5p, hsa-miR-130b-3p,
hsa-miR-218-5p, hsa-miR-6817-3p, hsa-miR-22-3p, hsa-miR-26a-5p, hsa-miR-4298, hsa-miR-6787-3p, hsa-miR-4716-5p, hsa-miR-7154-5p, hsa-miR-4645-3p, hsa-miR-2392, hsa-miR-3666, hsa-miR-383-3p, hsa-miR-3145-5p, hsa-miR-4780, hsa-miR-4779, hsa-miR-181d-5p, hsa-miR-6780b-5p, hsa-miR-4786-5p, hsa-miR-7157-5p, hsa-miR-6738-5p, hsa-miR-6873-3p, hsa-miR-4772-3p, hsa-miR-1914-3p, hsa-miR-520b-3p, hsa-miR-4433a-3p,
hsa-miR-6779-5p, hsa-miR-296-3p, hsa-miR-26b-5p, hsa-miR-330-5p, hsa-miR-3135b, hsa-miR-4526, hsa-miR-3660, hsa-miR-4768-5p, hsa-miR-4775, hsa-miR-4524a-3p, hsa-miR-324-3p, hsa-miR-365a-3p, hsa-miR-4695-5p, hsa-miR-623, hsa-miR-8485, hsa-miR-605-3p, hsa-miR-6736-3p, hsa-miR-1206, hsa-miR-9500, hsa-miR-143-3p, hsa-miR-1301-3p, hsa-miR-302a-3p, hsa-miR-3160-3p, hsa-miR-3184-5p, hsa-miR-1296-3p,
hsa-miR-148a-3p, hsa-miR-6879-3p, hsa-miR-3202, hsa-miR-455-3p, hsa-miR-302e, hsa-miR-5190, hsa-miR-3622b-3p, hsa-miR-5094, hsa-miR-4465, hsa-miR-3652, hsa-miR-130a-3p, hsa-miR-7160-5p, hsa-miR-93-5p, hsa-miR-3941, hsa-miR-4430, hsa-miR-4463, hsa-miR-365b-3p, hsa-miR-99b-3p, hsa-miR-520h, hsa-miR-383-5p, hsa-miR-501-5p, hsa-miR-186-3p, hsa-miR-10a-5p, hsa-miR-106b-5p, hsa-miR-31-5p,
hsa-miR-148b-3p, hsa-miR-377-3p, hsa-miR-1278, hsa-miR-4708-5p, hsa-miR-4641, hsa-miR-302c-3p, hsa-miR-6847-5p, hsa-miR-301b-3p, hsa-miR-556-5p, hsa-miR-5700, hsa-miR-4450, hsa-miR-302d-3p, hsa-miR-3620-3p, hsa-miR-4725-3p, hsa-miR-450b-3p, hsa-miR-6778-3p, hsa-miR-504-3p, hsa-miR-532-5p, hsa-miR-3074-5p, hsa-miR-1468-3p, hsa-miR-5196-5p, hsa-miR-6823-5p, hsa-miR-615-3p, hsa-miR-335-5p, hsa-miR-3617-3p,
hsa-miR-6884-5p, hsa-miR-150-5p, hsa-miR-519d-3p, hsa-miR-558, hsa-miR-4633-5p, hsa-miR-577, hsa-miR-4649-3p, hsa-miR-4425, hsa-miR-411-5p, hsa-miR-6809-3p, hsa-miR-6764-5p, hsa-miR-4789-3p, hsa-miR-6516-5p, hsa-miR-4257, hsa-miR-4271, hsa-miR-211-5p, hsa-miR-3938, hsa-miR-186-5p, hsa-miR-7156-3p, hsa-miR-1306-5p, hsa-miR-6866-3p, hsa-miR-7162-3p, hsa-miR-6746-5p, hsa-miR-106a-5p, hsa-miR-339-5p,
hsa-miR-181c-5p, hsa-miR-1304-3p, hsa-miR-5695, hsa-miR-301a-3p, hsa-miR-188-5p, hsa-miR-6514-3p, hsa-miR-7977, hsa-miR-3147, hsa-miR-6126, hsa-miR-520f-3p, hsa-miR-181b-5p, hsa-miR-548am-3p, hsa-miR-302b-3p, hsa-miR-6811-3p, hsa-miR-6890-3p, hsa-miR-1261, hsa-miR-6780b-3p, hsa-miR-181a-5p, hsa-miR-6783-5p, hsa-miR-4707-3p, hsa-miR-6857-5p, hsa-miR-6832-5p, hsa-miR-6516-3p, hsa-miR-6833-3p, hsa-miR-6720-5p,
hsa-miR-6501-3p, hsa-miR-6832-3p, hsa-miR-10b-5p, hsa-miR-4770, hsa-miR-5583-3p, hsa-miR-4738-3p, hsa-miR-3942-3p, hsa-miR-9-5p, hsa-miR-6840-3p, hsa-miR-1302, hsa-miR-6728-5p, hsa-miR-204-5p, hsa-miR-425-3p, hsa-miR-106a-3p, hsa-miR-519c-3p, hsa-miR-143-5p, hsa-miR-7107-5p, hsa-miR-636, hsa-miR-152-3p, hsa-miR-3622a-3p, hsa-miR-4755-5p, hsa-miR-6513-3p, hsa-miR-7110-3p, hsa-miR-190a-3p, hsa-miR-4710,
hsa-miR-20a-5p, hsa-miR-6773-3p, hsa-miR-940, hsa-miR-519b-3p, hsa-miR-373-3p, hsa-miR-6765-3p, hsa-miR-1297, hsa-miR-485-5p, hsa-miR-548ah-3p, hsa-miR-5089-5p, hsa-miR-520d-3p, hsa-miR-329-3p, hsa-miR-6771-5p, hsa-miR-6796-3p, hsa-miR-548aj-3p, hsa-miR-4789-5p, hsa-miR-603, hsa-miR-7515, hsa-miR-323b-3p, hsa-miR-8062, hsa-miR-423-5p, hsa-miR-4499, hsa-miR-8060, hsa-miR-335-3p, hsa-miR-4726-3p,
hsa-miR-92a-3p, hsa-miR-6893-5p, hsa-miR-20b-5p, hsa-miR-520e-3p, hsa-miR-3929, hsa-miR-4722-5p, hsa-miR-526b-3p, hsa-miR-1234-3p, hsa-miR-7152-5p, hsa-miR-129-1-3p, hsa-miR-454-3p, hsa-miR-3613-3p, hsa-miR-491-5p, hsa-miR-4295, hsa-miR-122-5p, hsa-miR-548aq-3p, hsa-miR-6770-5p, hsa-miR-500b-3p, hsa-miR-124-3p, hsa-miR-500a-5p, hsa-miR-194-3p, hsa-miR-99a-3p, hsa-miR-197-3p, hsa-miR-1915-3p, hsa-miR-3121-5p,
hsa-miR-548p, hsa-miR-6077, hsa-miR-4293, hsa-miR-6088, hsa-miR-4487, hsa-miR-125a-3p, hsa-miR-3691-3p, hsa-miR-4266, hsa-miR-1827, hsa-miR-619-5p, hsa-miR-4493, hsa-miR-149-5p, hsa-miR-361-3p, hsa-miR-520c-3p, hsa-miR-4684-5p, hsa-miR-4478, hsa-miR-651-5p, hsa-miR-1252-3p, hsa-miR-452-3p, hsa-miR-548ah-5p, hsa-miR-5194, hsa-miR-548j-3p, hsa-miR-5006-3p, hsa-miR-2115-5p, hsa-miR-151a-3p,
hsa-miR-4310, hsa-miR-362-3p, hsa-miR-34a-3p, hsa-miR-6504-3p, hsa-miR-17-5p, hsa-miR-1243, hsa-miR-6734-5p, hsa-miR-769-3p, hsa-miR-520g-3p, hsa-miR-4276, hsa-miR-5047, hsa-miR-628-5p

microRNA set: negative regulation of natural killer cell mediated cytotoxicity (GO:0045953)
